Organism: Saccharomyces cerevisiae
Source: TFLink, small- and large-scale evidence

Targets (10):
- AVT1 (Avt1p)
- CIT3 (citrate (Si)-synthase CIT3)
- LOC1 (Loc1p)
- NDT80 (transcription factor NDT80)
- NUP60 (FG-nucleoporin NUP60)
- OSH7 (oxysterol-binding protein related protein OSH7)
- RRP6 (exosome nuclease subunit RRP6)
- TFC3 (transcription factor TFIIIC subunit TFC3)
- VMA21 (Vma21p)
- YRF1-6 (Y' element ATP-dependent helicase protein 1 copy 6)

Transcription factor: PDS5 (sister chromatid cohesion factor PDS5)
